mmu-miR-7664-3p
Mus musculus, DIANA-TarBase v9

Targets supported by HITS-CLIP (3):
Ppp1r12a Sprr1a Dyrk2
